Life stage: 307 min post first-cleavage Ce
Species: Caenorhabditis elegans
Database: WormBase development annotations
Description: The time period encompassing the 307th minute post first cleavage at 20 Centigrade with respect to Sulston's lineage tree.
Identifier: WBls:0000418
Parent terms: is a occurrent; is a C. elegans life stage occurring during enclosing embryo; part of enclosing embryo Ce

Genes expressed at this stage: WBPaper00040986 (72):
rbm-26, rad-54.L2, madf-10, dpy-31, ceh-32, tbx-8, fkh-4, tps-2, sma-9, R144.3, lsy-27, pha-4, mnm-2, pbrm-1, C25D7.10, ceh-41, eor-1, nhr-68, ceh-43, pgp-3, nhr-49, mab-5, C50F7.5, T22C8.3, lin-26,
glp-1, F16B12.6, egl-27, elt-6, mir-57, ceh-21, cdc-5L, myrf-2, dhhc-10, ges-1, elt-1, tlp-1, nhr-171, gadr-1, die-1, vab-7, nfyb-1, lin-32, F21D5.9, dsl-1, cnd-1, lin-11, sup-37, saeg-2, pal-1,
nhr-23, tbx-11, lin-39, alr-1, ama-1, attf-4, swsn-7, B0310.2, cep-1, nhr-69, tbx-9, moe-3, eef-1A.1, unc-130, ttx-3, ceh-16, egl-5, ceh-6, zip-8, sdz-28, nhr-25, pros-1
